Organism: Mus musculus
Source: MSigDB 2026.2.Mm, GO biological process

Members (129):
Slc27a1, Blvra, Apof, Apoa5, Sirt1, Pnpla1, Plaat3, Scarb1, Nr1h4, Apoe, Lipa, Nr1h2, Tmx1, Gpr146, Cdk8, Apol6, Pnliprp2, Apob, Thrsp, Ptpn11, Pnliprp1, Abhd5, C3, Cpt1a, Thrb,
Lpin1, Ddhd2, Mboat7, Cnep1r1, Scp2, Tmem68, Rgn, Apobec1, Gk5, Lipc, Srebf1, Cav1, Agpat2, Pik3cg, Tbl1xr1, Acsl5, Cps1, Gpat2, Plin5, Acsl6, Lpgat1, Slc22a4, Atg14, Cat, Scd1,
Pnpla2, Acsl4, Lipe, Slc27a5, Dgat1, Ppp1ca, Apoa4, Pank2, Acsl1, Fabp2, Dbi, Lpin3, Pnpla5, Apoc1, Sel1l, Mogat1, Ces1g, Cidec, Nr1h3, Cd36, Mir423, Esr1, Lipg, Mogat2, Tnxb,
Insig2, Lmf1, Daglb, Mgll, Gk2, Cyp2e1, Lpl, Agmo, Fgf21, Insig1, Fabp1, Cav3, Cideb, Gnb3, Tcf7l2, Fitm2, Sorl1, Dgat2, Ldlr, Prkaca, Apobr, Ccnc, Gpr82, Ctdnep1, Mttp,
Gpam, Nkx2-3, G6pc1, Plin1, Mecp2, Serpina12, Mfsd2a, Angptl3, Gpld1, Slc37a4, Pnlip, Sik1, Kat5, Gk, Pcsk9, Il6st, Gpat4, Gpat3, Apoh, Gpihbp1, Pak4, Lpin2, Pnpla3, Gpx1, Plb1,
Apoc3, Fabp4, Apoc2, Arv1

Set: GOBP_TRIGLYCERIDE_METABOLIC_PROCESS
triglyceride metabolic process
Exact source: GO:0006641
